Organism: Homo sapiens
Source: Alliance of Genome Resources disease annotations
Evidence codes: IEA electronic annotation

Associated genes (8):
- CPLANE2 (ciliogenesis and planar polarity effector complex subunit 2): implicated via orthology, IEA based on Cplane2 (Mmu)
- DYNC2H1 (dynein cytoplasmic 2 heavy chain 1): implicated via orthology, IEA based on Dync2h1 (Mmu)
- FN1 (fibronectin 1): marker via orthology, IEA based on Fn1 (Rno)
- IFT172 (intraflagellar transport 172): implicated via orthology, IEA based on Ift172 (Mmu)
- PCSK5 (proprotein convertase subtilisin/kexin type 5): implicated via orthology, IEA based on Pcsk5 (Mmu)
- QSOX1 (quiescin sulfhydryl oxidase 1): implicated via orthology, IEA based on Qsox1 (Mmu)
- SHH (sonic hedgehog signaling molecule): marker via orthology, IEA based on Shh (Rno)
- TBC1D32 (TBC1 domain family member 32): implicated via orthology, IEA based on Tbc1d32 (Mmu)

Further genes annotated to more specific terms (1):
ZIC3

Disease: VACTERL association
A syndrome that is characterized by the presence of at least three of the following: vertebral defects, anal atresia, cardiac defects, tracheo-esophageal fistula, renal anomalies, and limb abnormalities.
Identifier: DOID:14679
Synonyms: VACTEL association; VACTERL/VATER association; VACTERL Syndrome; VATER Association; Vertebral Anal Tracheoesophageal Esophageal Radial anomalies; vertebral defects, anal atresia, tracheoesophageal fistula with esophageal atresia, and radial dysplasia
Parent terms: is a imperforate anus; is a congenital heart disease; is a syndrome; is a Congenital Limb Deformities; is a Tracheoesophageal Fistula
Child terms with annotated genes: X-linked VACTERL association (1)
